# Liver mass

Organism: Homo sapiens
Source: Enrichr library DisGeNET
Set type: genes associated with a disease
Resource: https://www.disgenet.org

Genes (9):
FGF21, HAMP, IL6, KLF6, LEP, PPARA, THRA, TRBV20OR9-2, VEGFA
